# type III transforming growth factor beta receptor binding (GO:0034714)

Organism: Mus musculus
Source: miEAA, GO Annotations indirect mature

microRNAs (25):
mmu-miR-1192, mmu-miR-130b-3p, mmu-miR-141-3p, mmu-miR-145a-5p, mmu-miR-181b-5p, mmu-miR-196a-5p, mmu-miR-196b-5p, mmu-miR-199a-5p, mmu-miR-200a-3p, mmu-miR-2136, mmu-miR-23a-3p, mmu-miR-23b-3p, mmu-miR-29b-2-5p, mmu-miR-29b-3p, mmu-miR-31-5p, mmu-miR-324-3p, mmu-miR-335-3p, mmu-miR-340-5p, mmu-miR-425-5p, mmu-miR-466d-5p, mmu-miR-466i-5p, mmu-miR-466k, mmu-miR-466l-5p, mmu-miR-495-3p, mmu-miR-9-5p
